microRNA set: cell-cell junction organization (GO:0045216)
Species: Homo sapiens
Database: miEAA, GO Annotations indirect mature

microRNAs (424):
hsa-miR-5100, hsa-miR-4729, hsa-miR-6754-5p, hsa-miR-3194-3p, hsa-miR-5704, hsa-miR-4537, hsa-miR-3654, hsa-miR-375-3p, hsa-miR-5697, hsa-miR-335-3p, hsa-miR-296-3p, hsa-miR-3929, hsa-miR-510-3p, hsa-miR-6507-5p, hsa-miR-1247-3p, hsa-miR-26b-5p, hsa-miR-30d-5p, hsa-miR-518f-5p, hsa-miR-892c-5p, hsa-miR-5011-3p, hsa-miR-379-3p, hsa-miR-4478, hsa-miR-3661, hsa-miR-323a-3p, hsa-miR-548h-3p,
hsa-miR-548d-3p, hsa-miR-429, hsa-miR-29a-3p, hsa-miR-6796-3p, hsa-miR-124-3p, hsa-miR-3121-3p, hsa-miR-3190-3p, hsa-let-7b-5p, hsa-miR-802, hsa-miR-1277-5p, hsa-miR-4657, hsa-miR-6873-3p, hsa-miR-5003-3p, hsa-miR-422a, hsa-miR-23a-5p, hsa-miR-1228-5p, hsa-miR-144-3p, hsa-miR-3173-3p, hsa-miR-4649-3p, hsa-miR-301b-5p, hsa-miR-10a-5p, hsa-miR-548x-3p, hsa-miR-6124, hsa-miR-1281, hsa-miR-141-3p,
hsa-miR-6833-5p, hsa-miR-1470, hsa-miR-5692a, hsa-miR-6877-5p, hsa-miR-3915, hsa-miR-6758-3p, hsa-miR-4516, hsa-miR-892c-3p, hsa-miR-642a-5p, hsa-miR-421, hsa-miR-3117-5p, hsa-miR-603, hsa-miR-6831-3p, hsa-miR-942-5p, hsa-miR-7-1-3p, hsa-miR-4768-5p, hsa-miR-6129, hsa-miR-6826-5p, hsa-miR-6797-5p, hsa-miR-8066, hsa-miR-548aq-3p, hsa-miR-4486, hsa-miR-5591-5p, hsa-miR-744-5p, hsa-miR-1307-3p,
hsa-miR-708-5p, hsa-miR-424-5p, hsa-miR-4756-5p, hsa-miR-5003-5p, hsa-miR-378e, hsa-miR-4491, hsa-miR-4777-3p, hsa-miR-633, hsa-miR-377-5p, hsa-miR-6770-5p, hsa-miR-7977, hsa-miR-93-5p, hsa-miR-141-5p, hsa-miR-3688-3p, hsa-miR-378b, hsa-miR-103a-3p, hsa-miR-7161-5p, hsa-miR-337-3p, hsa-miR-545-5p, hsa-miR-378d, hsa-miR-145-5p, hsa-miR-1250-3p, hsa-miR-4446-5p, hsa-miR-145-3p, hsa-miR-4693-5p,
hsa-miR-6090, hsa-miR-29c-3p, hsa-miR-148b-3p, hsa-miR-3690, hsa-miR-6505-3p, hsa-miR-505-5p, hsa-miR-139-3p, hsa-miR-3529-3p, hsa-miR-548c-3p, hsa-miR-1233-5p, hsa-miR-6893-5p, hsa-miR-4739, hsa-miR-449c-5p, hsa-miR-335-5p, hsa-miR-6843-3p, hsa-miR-3941, hsa-miR-3662, hsa-miR-8062, hsa-miR-6778-3p, hsa-miR-378h, hsa-miR-501-3p, hsa-miR-6083, hsa-miR-7113-5p, hsa-miR-3652, hsa-miR-4318,
hsa-miR-891b, hsa-miR-548am-3p, hsa-miR-504-3p, hsa-miR-548ah-3p, hsa-miR-29b-3p, hsa-miR-378i, hsa-miR-2682-5p, hsa-miR-3714, hsa-miR-15a-3p, hsa-miR-23b-3p, hsa-miR-212-3p, hsa-miR-25-5p, hsa-miR-892a, hsa-miR-6880-5p, hsa-miR-20b-3p, hsa-miR-617, hsa-miR-6819-3p, hsa-miR-5011-5p, hsa-miR-23c, hsa-miR-4689, hsa-miR-6747-3p, hsa-miR-5186, hsa-miR-574-3p, hsa-miR-548z, hsa-miR-1-3p,
hsa-miR-2276-3p, hsa-miR-4777-5p, hsa-miR-548aj-3p, hsa-miR-522-5p, hsa-miR-15a-5p, hsa-miR-612, hsa-miR-6833-3p, hsa-miR-507, hsa-miR-653-3p, hsa-miR-128-2-5p, hsa-miR-6130, hsa-miR-411-3p, hsa-miR-5009-5p, hsa-miR-619-3p, hsa-miR-6860, hsa-miR-383-3p, hsa-miR-6848-3p, hsa-miR-130b-5p, hsa-miR-193b-3p, hsa-miR-513c-3p, hsa-miR-200b-3p, hsa-miR-3680-3p, hsa-miR-4531, hsa-miR-329-3p, hsa-miR-6829-3p,
hsa-miR-5588-3p, hsa-miR-8057, hsa-miR-1248, hsa-miR-18a-3p, hsa-miR-105-5p, hsa-miR-6501-3p, hsa-miR-518e-5p, hsa-miR-4666b, hsa-miR-4722-3p, hsa-miR-21-5p, hsa-miR-153-5p, hsa-miR-502-3p, hsa-miR-4286, hsa-miR-497-5p, hsa-miR-519b-5p, hsa-miR-34b-5p, hsa-miR-5579-5p, hsa-miR-1324, hsa-miR-208b-5p, hsa-miR-4279, hsa-miR-122-5p, hsa-miR-526a-5p, hsa-miR-590-3p, hsa-miR-378a-3p, hsa-miR-663a,
hsa-miR-376c-3p, hsa-miR-6890-3p, hsa-miR-6778-5p, hsa-miR-4727-3p, hsa-miR-6836-3p, hsa-miR-6134, hsa-miR-6086, hsa-miR-4252, hsa-miR-4314, hsa-miR-548ae-3p, hsa-miR-552-5p, hsa-miR-185-5p, hsa-miR-6851-5p, hsa-miR-5690, hsa-miR-513a-3p, hsa-miR-24-3p, hsa-miR-1295a, hsa-miR-4482-3p, hsa-miR-1285-3p, hsa-miR-621, hsa-miR-562, hsa-miR-6785-5p, hsa-miR-548az-5p, hsa-miR-6771-5p, hsa-miR-215-5p,
hsa-miR-3135b, hsa-miR-4768-3p, hsa-miR-107, hsa-miR-6817-3p, hsa-miR-5582-3p, hsa-miR-199a-5p, hsa-miR-34c-5p, hsa-miR-200c-3p, hsa-miR-6746-5p, hsa-miR-4503, hsa-miR-6718-5p, hsa-miR-143-3p, hsa-miR-7160-5p, hsa-miR-194-5p, hsa-miR-6814-5p, hsa-miR-4801, hsa-miR-342-3p, hsa-miR-6515-3p, hsa-miR-6799-5p, hsa-miR-3928-3p, hsa-miR-148a-3p, hsa-miR-299-3p, hsa-miR-548bb-3p, hsa-miR-665, hsa-miR-6827-5p,
hsa-miR-221-3p, hsa-miR-3689d, hsa-miR-378f, hsa-miR-3187-5p, hsa-miR-8485, hsa-miR-6727-3p, hsa-miR-1915-3p, hsa-miR-3609, hsa-miR-6726-5p, hsa-miR-3679-3p, hsa-miR-4802-3p, hsa-miR-5001-3p, hsa-miR-6891-5p, hsa-miR-4753-3p, hsa-miR-423-5p, hsa-miR-5693, hsa-miR-6781-3p, hsa-miR-2114-5p, hsa-miR-1224-5p, hsa-miR-4728-5p, hsa-miR-675-5p, hsa-miR-548j-3p, hsa-miR-550b-3p, hsa-miR-223-5p, hsa-miR-6127,
hsa-miR-1236-3p, hsa-miR-7110-3p, hsa-miR-7847-3p, hsa-miR-23a-3p, hsa-miR-18a-5p, hsa-miR-200a-3p, hsa-miR-518d-5p, hsa-miR-550b-2-5p, hsa-miR-203b-5p, hsa-miR-4755-3p, hsa-miR-1226-3p, hsa-miR-491-5p, hsa-miR-5703, hsa-miR-557, hsa-miR-6760-5p, hsa-miR-1296-3p, hsa-miR-1237-3p, hsa-miR-362-3p, hsa-miR-759, hsa-miR-519a-5p, hsa-miR-4510, hsa-miR-6133, hsa-miR-6849-3p, hsa-miR-4667-3p, hsa-miR-6792-5p,
hsa-miR-129-5p, hsa-miR-137-3p, hsa-miR-3148, hsa-miR-155-5p, hsa-miR-29b-1-5p, hsa-miR-1285-5p, hsa-miR-920, hsa-miR-132-3p, hsa-miR-658, hsa-miR-1304-3p, hsa-miR-192-5p, hsa-miR-345-5p, hsa-miR-6832-3p, hsa-miR-548ac, hsa-miR-6883-5p, hsa-miR-338-5p, hsa-miR-16-5p, hsa-miR-1207-3p, hsa-miR-548t-5p, hsa-miR-7851-3p, hsa-miR-92b-3p, hsa-miR-6791-3p, hsa-miR-7154-3p, hsa-miR-6809-3p, hsa-let-7e-5p,
hsa-miR-4441, hsa-miR-195-5p, hsa-miR-212-5p, hsa-miR-6878-5p, hsa-miR-548u, hsa-miR-548ah-5p, hsa-miR-1249-5p, hsa-miR-6826-3p, hsa-miR-1243, hsa-miR-216b-3p, hsa-miR-106a-5p, hsa-miR-574-5p, hsa-miR-590-5p, hsa-miR-1827, hsa-miR-19b-3p, hsa-miR-1179, hsa-miR-6504-3p, hsa-miR-4430, hsa-miR-146a-5p, hsa-miR-3942-3p, hsa-miR-208a-5p, hsa-miR-6764-5p, hsa-miR-1976, hsa-miR-4293, hsa-miR-523-5p,
hsa-miR-5189-5p, hsa-miR-6771-3p, hsa-miR-6128, hsa-miR-5698, hsa-miR-455-3p, hsa-miR-615-3p, hsa-miR-2682-3p, hsa-miR-142-5p, hsa-miR-519c-5p, hsa-miR-1244, hsa-miR-4774-5p, hsa-miR-34a-5p, hsa-miR-450b-5p, hsa-miR-6499-3p, hsa-miR-4797-5p, hsa-miR-193a-3p, hsa-miR-184, hsa-miR-4433a-3p, hsa-miR-4477a, hsa-miR-6858-5p, hsa-miR-4434, hsa-miR-576-3p, hsa-miR-4284, hsa-miR-6516-5p, hsa-miR-378g,
hsa-miR-4799-5p, hsa-miR-4305, hsa-miR-520c-5p, hsa-miR-3606-3p, hsa-miR-4300, hsa-miR-128-1-5p, hsa-miR-505-3p, hsa-miR-6867-5p, hsa-miR-4270, hsa-miR-3613-3p, hsa-miR-130a-3p, hsa-miR-6877-3p, hsa-miR-17-5p, hsa-miR-301a-5p, hsa-miR-190a-3p, hsa-miR-5700, hsa-miR-1227-3p, hsa-miR-23b-5p, hsa-miR-9-3p, hsa-miR-1321, hsa-miR-7151-3p, hsa-miR-4290, hsa-miR-631, hsa-miR-498-5p, hsa-miR-149-3p,
hsa-miR-203a-3p, hsa-miR-4700-3p, hsa-miR-6808-5p, hsa-miR-130a-5p, hsa-miR-143-5p, hsa-miR-340-5p, hsa-miR-211-5p, hsa-miR-873-5p, hsa-miR-940, hsa-miR-15b-5p, hsa-miR-548an, hsa-miR-4786-5p, hsa-miR-3184-5p, hsa-miR-1305, hsa-miR-6741-3p, hsa-miR-378c, hsa-miR-324-3p, hsa-miR-8058, hsa-miR-10b-3p, hsa-miR-4638-5p, hsa-miR-4717-5p, hsa-miR-4731-3p, hsa-miR-4323, hsa-miR-7-2-3p
